Compounds and their targets, Probes & Drugs
Organism: Homo sapiens

PMID1875346C18: HMGCR (inhibitor; biochemical pActivity 8.3)
PMID2296036C2t: HMGCR (inhibitor; biochemical pActivity 8.32; cellular pActivity 8.32)
PMID1895299C1: HMGCR (inhibitor; biochemical pActivity 8.4)
PMID2231594C3k: HMGCR (inhibitor; biochemical pActivity 8.42)
DALVASTATIN: HMGCR (inhibitor; biochemical pActivity 8.47)
PMID2153213C13b: HMGCR (inhibitor; biochemical pActivity 8.52)
PMID8246237C18t: HMGCR (inhibitor; biochemical pActivity 8.52)
PMID2296036C4d: HMGCR (inhibitor; biochemical pActivity 8.52)
compound 2 [Dreyer et al., 1991]: HMGCR (inhibitor; biochemical pActivity 8.52)
GLENVASTATIN: HMGCR (inhibitor; biochemical pActivity 8.52; cellular pActivity 8.3)
PMID1656041C11ff: HMGCR (inhibitor; biochemical pActivity 8.57)
PMID8246233C35: HMGCR (inhibitor; biochemical pActivity 8.59)
PMID2153213C13g: HMGCR (inhibitor; biochemical pActivity 8.6)
PMID2231594C3u: HMGCR (inhibitor; biochemical pActivity 8.68)
PMID2231594C3q: HMGCR (inhibitor; biochemical pActivity 8.72)
PMID17574411C42: HMGCR (inhibitor; biochemical pActivity 8.72)
PMID1656041C4ff: HMGCR (inhibitor; biochemical pActivity 8.75; cellular pActivity 8.74)
PMID18072721C50: HMGCR (inhibitor; biochemical pActivity 8.82)
PMID2909732C7: HMGCR (inhibitor; biochemical pActivity 8.89)
PMID1895299C6v: HMGCR (inhibitor; biochemical pActivity 8.92)
PMID2231594C3j: HMGCR (inhibitor; biochemical pActivity 8.92)
PMID2296036C2g: HMGCR (inhibitor; biochemical pActivity 9.0)
PMID18155906C16f: HMGCR (inhibitor; biochemical pActivity 9.0)
PD050257: HMGCR (inhibitor; biochemical pActivity 9.0)
PMID1656041C74: HMGCR (inhibitor; biochemical pActivity 9.0)
PMID17560788C29f: HMGCR (inhibitor; biochemical pActivity 9.07)
PMID2153213C1a: HMGCR (inhibitor; biochemical pActivity 9.08)
PMID2153213C2c: HMGCR (inhibitor; biochemical pActivity 9.24)
PMID1895299C4p: HMGCR (inhibitor; biochemical pActivity 9.26)
PMID18412317C13b: HMGCR (inhibitor; biochemical pActivity 9.3)
PMID1656041C11jj: HMGCR (inhibitor; biochemical pActivity 9.3)
PMID17574411C41: HMGCR (inhibitor; biochemical pActivity 9.52)
PMID8246234C3h: HMGCR (inhibitor; biochemical pActivity 9.52)
PMID2153213C2d: HMGCR (inhibitor; biochemical pActivity 9.57)
PMID17574412C33: HMGCR (inhibitor; biochemical pActivity 9.7)
BMY-22089: HMGCS1 (biochemical pActivity 7.37); HMGCR (biochemical pActivity 7.62)
BMY 22089: HMGCS1 (biochemical pActivity 7.72); HMGCR (inhibitor; biochemical pActivity 7.62)
(S)-3-hydroxy-3-methylglutaryl-CoA: HMGCS1 (feedback inhibitor; biochemical pActivity 5.7)
Hymeglusin: HMGCS1 (inhibitor; biochemical pActivity 7.0); MVAS (inhibitor; covalent); HMGS1 (inhibitor; covalent)
PD037974: HMOX1 (biochemical pActivity 5.52)
